GO term: calcium sensitive guanylate cyclase activator activity
Species: Drosophila melanogaster
Database: Gene Ontology annotations
Description: Binds to and increases the activity of guanylate cyclase in response to a change in calcium ion concentration.
Identifier: GO:0008048
Parent terms: is a guanylate cyclase activator activity
Aspect: molecular function
Evidence codes: IBA biological aspect of ancestor; IDA direct assay

Genes annotated directly (2):
- Frq1 (Frequenin 1): enables, IDA PMID:8101711; IBA
- Frq2 (Frequenin 2): enables, IBA
